Curated Gene Ontology annotations of one organism
Evidence codes: IDA direct assay; ISS sequence or structural similarity

cytoplasm (cellular component, GO:0005737)
- LOC101497323 (Eukaryotic translation initiation factor 4E-1): located in, ISS

nucleus (cellular component, GO:0005634)
- LOC101497323: located in, ISS

plasma membrane (cellular component, GO:0005886)
- CDPK1 (non-specific serine/threonine protein kinase): part of, IDA PMID:16716453
- CDPK2 (non-specific serine/threonine protein kinase): part of, IDA PMID:16716453

proteasome core complex, alpha-subunit complex (cellular component, GO:0019773)
- PAD1 (Proteasome subunit alpha type-7): part of, ISS

defense response to virus (biological process, GO:0051607)
- LOC101497323: involved in, ISS

translational initiation (biological process, GO:0006413)
- LOC101497323: involved in, ISS

RNA binding (molecular function, GO:0003723)
- LOC101497323: enables, ISS

phenylalanine ammonia-lyase activity (molecular function, GO:0045548)
- PAL2 (Phenylalanine ammonia-lyase 2): enables, ISS

trans-cinnamate 4-monooxygenase activity (molecular function, GO:0016710)
- CYP73A19 (Trans-cinnamate 4-monooxygenase): enables, ISS

translation initiation factor activity (molecular function, GO:0003743)
- LOC101497323: enables, ISS

Organism: Cicer arietinum
